Organism: Gallus gallus
Source: Gene Ontology annotations
Aspect: biological process
Evidence codes: IEA electronic annotation

Genes annotated directly (2):
- E2F1 (E2F transcription factor 1): involved in, IEA
- E2F3 (E2F transcription factor 3): involved in, IEA

GO term: negative regulation of fat cell proliferation
Any process that stops or decreases the rate or extent of fat cell proliferation.
Identifier: GO:0070345
Synonyms: down regulation of fat cell proliferation; down-regulation of fat cell proliferation; downregulation of fat cell proliferation; negative regulation of adipocyte proliferation; negative regulation of adipose cell proliferation
Parent terms: is a negative regulation of cell population proliferation; is a regulation of fat cell proliferation
Regulates: negatively regulates fat cell proliferation
